Hepatic Stellate cell - Liver
Homo sapiens, Enrichr library HuBMAP ASCTplusB augmented 2022

Set type: marker genes of a cell type
Resource: https://hubmapconsortium.github.io/ccf-asct-reporter/

Genes (103):
- ACAD10 (acyl-CoA dehydrogenase family member 10)
- ADAMTS2 (ADAM metallopeptidase with thrombospondin type 1 motif 2)
- ADAMTSL4 (ADAMTS like 4)
- ADARB1 (adenosine deaminase RNA specific B1)
- ADGRA2 (adhesion G protein-coupled receptor A2)
- ADGRD1 (adhesion G protein-coupled receptor D1)
- AEBP1 (AE binding protein 1)
- AFAP1L1 (actin filament associated protein 1 like 1)
- ANGEL1 (angel homolog 1)
- ANGPTL2 (angiopoietin like 2)
- ANKH (ANKH inorganic pyrophosphate transport regulator)
- ANTXR1 (ANTXR cell adhesion molecule 1)
- AOC3 (amine oxidase copper containing 3)
- ARAP1 (ArfGAP with RhoGAP domain, ankyrin repeat and PH domain 1)
- ARHGEF10L (Rho guanine nucleotide exchange factor 10 like)
- ARHGEF11 (Rho guanine nucleotide exchange factor 11)
- ARHGEF17 (Rho guanine nucleotide exchange factor 17)
- ARHGEF40 (Rho guanine nucleotide exchange factor 40)
- BACE1 (beta-secretase 1)
- CD99L2 (CD99 molecule like 2)
- CERS4 (ceramide synthase 4)
- CLSTN3 (calsyntenin 3)
- CMTR1 (cap methyltransferase 1)
- COL18A1 (collagen type XVIII alpha 1 chain)
- COL6A1 (collagen type VI alpha 1 chain)
- CRY2 (cryptochrome circadian regulator 2)
- CSF1 (colony stimulating factor 1)
- CTIF (cap binding complex dependent translation initiation factor)
- CUL9 (cullin 9)
- CYGB (cytoglobin)
- DELE1 (DAP3 binding cell death enhancer 1)
- DENND2B (DENN domain containing 2B)
- DES (desmin)
- DIP2C (DIP2 acetate--CoA ligase C (putative))
- EFEMP2 (EGF-like fibulin extracellular matrix protein 2)
- EMILIN1 (elastin microfibril interfacer 1)
- FAM168A (family with sequence similarity 168 member A)
- FAM20C (FAM20C golgi associated secretory pathway kinase)
- FBLN5 (fibulin 5)
- FBXO17 (F-box protein 17)
- FBXW4 (F-box and WD repeat domain containing 4)
- GFAP (glial fibrillary acidic protein)
- GPC6 (glypican 6)
- HEG1 (heart development protein with EGF like domains 1)
- HS1BP3 (HCLS1 binding protein 3)
- HS6ST1 (heparan sulfate 6-O-sulfotransferase 1)
- IL17RC (interleukin 17 receptor C)
- IQSEC1 (IQ motif and Sec7 domain ArfGEF 1)
- ITGA7 (integrin subunit alpha 7)
- KANK2 (KN motif and ankyrin repeat domains 2)
- KLHDC8B (kelch domain containing 8B)
- LAMB2 (laminin subunit beta 2)
- LIMS2 (LIM zinc finger domain containing 2)
- LRIG1 (leucine rich repeats and immunoglobulin like domains 1)
- LRIG3 (leucine rich repeats and immunoglobulin like domains 3)
- LRP1 (LDL receptor related protein 1)
- LTBP2 (latent transforming growth factor beta binding protein 2)
- MEGF8 (multiple EGF like domains 8)
- MRAS (muscle RAS oncogene homolog)
- MXRA8 (matrix remodeling associated 8)
- NAB2 (NGFI-A binding protein 2)
- NEO1 (neogenin 1)
- NEURL1B (neuralized E3 ubiquitin protein ligase 1B)
- NID1 (nidogen 1)
- OLFML3 (olfactomedin like 3)
- PDGFRB (platelet derived growth factor receptor beta)
- PEX6 (peroxisomal biogenesis factor 6)
- PGAP3 (post-GPI attachment to proteins phospholipase 3)
- PLEKHO2 (pleckstrin homology domain containing O2)
- PLXNB1 (plexin B1)
- PMP22 (peripheral myelin protein 22)
- PTPN21 (protein tyrosine phosphatase non-receptor type 21)
- PTPRG (protein tyrosine phosphatase receptor type G)
- RAB3IL1 (RAB3A interacting protein like 1)
- RCN3 (reticulocalbin 3)
- RECK (reversion inducing cysteine rich protein with kazal motifs)
- RGL1 (ral guanine nucleotide dissociation stimulator like 1)
- RSAD1 (radical S-adenosyl methionine domain containing 1)
- RUSC2 (RUN and SH3 domain containing 2)
- RUSF1 (RUS family member 1)
- SMO (smoothened, frizzled class receptor)
- SNX33 (sorting nexin 33)
- SPARC (secreted protein acidic and cysteine rich)
- ST6GALNAC6 (ST6 N-acetylgalactosaminide alpha-2,6-sialyltransferase 6)
- STAT2 (signal transducer and activator of transcription 2)
- TBC1D2B (TBC1 domain family member 2B)
- TGFBI (transforming growth factor beta induced)
- THBS3 (thrombospondin 3)
- TNS1 (tensin 1)
- TNS2 (tensin 2)
- TNS3 (tensin 3)
- TNXB (tenascin XB)
- TSPAN9 (tetraspanin 9)
- VASH1 (vasohibin 1)
- VASN (vasorin)
- WDR81 (WD repeat domain 81)
- ZBTB22 (zinc finger and BTB domain containing 22)
- ZCCHC14 (zinc finger CCHC-type containing 14)
- ZCCHC24 (zinc finger CCHC-type containing 24)
- ZFTA (zinc finger translocation associated)
- ZHX2 (zinc fingers and homeoboxes 2)
- ZNF697 (zinc finger protein 697)
- ZXDC (ZXD family zinc finger C)
